microRNA set: mir-3129
Organism: Homo sapiens
Source: miEAA, miRBase Family precursor

microRNAs (1):
hsa-mir-3129
